# nodes

Organism: Homo sapiens
Source: Harmonizome dataset GeneRIF Biological Term Annotations
Set type: biological term
Association: gene-biological term associations from literature-supported statements describing functions of genes
Measurement: association by literature curation

Genes (228):
ABCC4, ABCE1, ABCG2, ACE, ACKR2, AKT1, ANXA7, APC, APOA1, APOE, AQP1, AQP3, AQP8, BCL2, BIRC5, BMP4, BPIFA1, BRAF, CALR, CCDC88A, CCL1, CCL19, CCL21, CCN2, CCNB1,
CCNG1, CCNT1, CCR5, CCR6, CCR7, CD1D, CD200, CD207, CD38, CD4, CD40, CD44, CDH1, CDKN1A, CEACAM5, CHGA, CLDN1, CLEC4C, CMKLR1, CSPG4, CTNNB1, CXCL12, CXCL8, CXCR3, CXCR4,
DOCK8, DSG3, EBAG9, EGF, EGFR, ELF3, EPCAM, EPHB4, ERBB2, ERCC1, FCER2, FCMR, FCRL4, FERMT3, FGF13, FGF14, FLT1, FLT4, FN1, FOLH1, FOXA1, FOXP3, FUT4, FXYD5, GABARAPL1,
GAD2, GATA6, GJA1, GJB1, GJB2, GJD3, GLDN, GLI1, GSTM1, GSTP1, GSTT1, GUCY2C, GZMB, HGF, HIF1A, HK2, HLA-G, HMGB1, HNRNPU, HOPX, HOTAIR, HSD17B3, ICAM1, IDO1, IFNA2,
IGF1, IL10, IL17A, IL2, IL21R, IL22, IL2RA, IL32, IL6, IL6R, IL7, IRF3, IRF7, ITGA4, ITGB2, ITPR3, KIRREL2, KLF4, KLK3, KLRB1, KPNA2, KRAS, KRT17, KRT19, KRT20,
KRT5, KRT7, KRT75, LAMP3, LGALS3, LIF, LOX, LOXL2, LTA, MAPK1, MAPK3, MBP, MIA, MIR206, MIR214, MKI67, MMP1, MMP2, MMP21, MMP3, MMP7, MMP9, MTA1, MTOR, MUC1,
MUC2, NEWENTRY, NFASC, NOS2, NOTCH1, NR3C2, NUMBL, ORAI1, PCA3, PDCD1, PDPN, PF4V1, PLAUR, PRF1, PRKCQ, PSCA, PSME3, PTEN, PTGS2, PTHLH, PTP4A3, PTPRG, PTTG1, RASSF5, RELA,
S1PR1, SCGB1D4, SCGB2A1, SCGB2A2, SCN8A, SCN9A, SELL, SERPINB3, SERPINB5, SHOX2, SKAP1, SKP2, SLC39A6, SLC6A3, SOX10, SPATA2, SPINT1, SPINT2, SRD5A2, ST14, STAB2, STAT3, TBK1, TFPI, TG,
TGFA, TGFB1, TGFBR2, TIMP2, TLR2, TNC, TNF, TNFRSF11A, TNFRSF1A, TNFRSF4, TNFRSF6B, TNFSF11, TNS4, TP53, TP63, TRA, TYMS, UBD, UBE2I, USP19, VCAM1, VEGFA, VEGFC, WEE1, YWHAZ,
ZEB1, ZEB2, ZNF384
